# toxic metabolite repair

Organism: Canis lupus familiaris
Source: Gene Ontology annotations
Aspect: biological process
Evidence codes: IEA electronic annotation

A cellular process that, through single- or multi-step enzymatic reactions, repairs toxic endogenous compounds, formed as by-products of primary metabolism, by converting them into useful metabolites.

Genes annotated directly: involved in, IEA (4):
ADK, MAPDA, PGP, SUCLG1

Identifier: GO:0110052
Parent terms: is a metabolite repair; is a cellular detoxification
